# Moderate Pancreatic Duct Dysplasia

Organism: Homo sapiens
Source: Harmonizome dataset DisGeNET Gene-Disease Associations
Set type: disease
Association: gene-disease associations curated from genetic association studies
Measurement: genetic association by data aggregation from genome-wide association and other genetic association studies

Genes (7):
CCND1, DNAH8, SLC12A9, CDKN1A, SMAD4, TP53, PTF1A

Link: https://www.disgenet.org/browser/0/1/0/C0586364
